regulation of lipid storage
Xenopus tropicalis, Gene Ontology annotations

Any process that modulates the rate, frequency or extent of lipid storage. Lipid storage is the accumulation and maintenance in cells or tissues of lipids, compounds soluble in organic solvents but insoluble or sparingly soluble in aqueous solvents. Lipid reserves can be accumulated during early developmental stages for mobilization and utilization at later stages of development.

Identifier: GO:0010883
Parent terms: is a regulation of cellular process
Regulates: regulates lipid storage
Child terms with annotated genes: positive regulation of lipid storage (5); regulation of cholesterol storage (5); negative regulation of lipid storage (3); regulation of triglyceride storage (3)
Aspect: biological process
Evidence codes: IBA biological aspect of ancestor

Genes annotated directly (2):
- nr1h2 (nuclear receptor subfamily 1 group H member 2): involved in, IBA
- fto (FTO alpha-ketoglutarate dependent dioxygenase): involved in, IBA

Further genes annotated to more specific terms (8):
- LOC101734278 (perilipin-2-like)
- msr1 (macrophage scavenger receptor 1)
- plin2 (perilipin 2)
- plin3 (perilipin 3)
- ppara (peroxisome proliferator activated receptor alpha)
- ppard (peroxisome proliferator activated receptor delta)
- pparg (peroxisome proliferator activated receptor gamma)
- srebf2 (sterol regulatory element binding transcription factor 2)
